# phosphoribosylformylglycinamidine synthase activity

Organism: Drosophila melanogaster
Source: Gene Ontology annotations
Aspect: molecular function
Evidence codes: IBA biological aspect of ancestor; IEA electronic annotation; IMP mutant phenotype; ISS sequence or structural similarity

Catalysis of the reaction: N(2)-formyl-N(1)-(5-phospho-D-ribosyl)glycinamide + L-glutamine + ATP + H2O = 2-(formamido)-N(1)-(5-phospho-D-ribosyl)acetamidine + L-glutamate + ADP + 2 H+ + phosphate.

Genes annotated directly (1):
- Pfas (Phosphoribosylformylglycinamidine synthase): enables, IMP PMID:3086869; IEA; ISS; IBA

Identifier: GO:0004642
Parent terms: is a carbon-nitrogen ligase activity, with glutamine as amido-N-donor
